# Chlorfenvinphos

Organism: Homo sapiens
Source: DSigDB
Evidence: PubChem bioassay activity

Targets (8):
- AR (androgen receptor): AR Potency (uM) 28.7255 uM; Potency 29.8493 uM; Potency 43.6412 uM; Potency 54.4827 uM
- ESR1 (estrogen receptor 1): Potency 21.8724 uM; Ratio Potency (uM) 43.6412 uM; ER Potency (uM) 52.4314 uM; Potency 54.4827 uM
- NR3C1 (nuclear receptor subfamily 3 group C member 1): Potency 48.9662 uM
- AHR (aryl hydrocarbon receptor): Potency 50.1187 uM
- KMT2A (lysine methyltransferase 2A): Potency 63.0957 uM
- CYP19A1 (cytochrome P450 family 19 subfamily A member 1): Potency 27.306 uM
- NFE2L2 (NFE2 like bZIP transcription factor 2): Potency 30.6379 uM
- TDP1 (tyrosyl-DNA phosphodiesterase 1): Potency 23.715 uM
